Organism: Danio rerio
Source: Alliance of Genome Resources curated wild-type expression
Aspect: zebrafish anatomy

Genes expressed here (1):
- fosab (Fos proto-oncogene, AP-1 transcription factor subunit b): (Larval:Day 5, RNA in situ) PMID:37664458

Further genes annotated to more specific terms (56):
- mir140 (microRNA 140)
- smc3 (structural maintenance of chromosomes 3)
- mgp (matrix Gla protein)
- foxe1 (forkhead box E1)
- foxc1b (forkhead box C1b)
- col10a1a (collagen, type X, alpha 1a)
- loxl3b (lysyl oxidase like 3b)
- ddr2b (discoidin domain receptor tyrosine kinase 2b)
- ccn2b (cellular communication network factor 2b)
- creb3l2 (cAMP responsive element binding protein 3 like 2)
- col11a1a (collagen, type XI, alpha 1a)
- rad21a (RAD21 cohesin complex component a)
- xylt1 (xylosyltransferase I)
- ccn2a (cellular communication network factor 2a)
- rspo2 (R-spondin 2)
- plxnb2a.1 (plexin b2a, tandem duplicate 1)
- wnt9a (wingless-type MMTV integration site family, member 9A)
- smc1al (structural maintenance of chromosomes 1A, like)
- wnt5b (wingless-type MMTV integration site family, member 5b)
- col2a1a (collagen, type II, alpha 1a)
- nog3 (noggin 3)
- col5a1 (collagen type V alpha 1 chain)
- atoh8 (atonal bHLH transcription factor 8)
- zfhx4 (zinc finger homeobox 4)
- pcna (proliferating cell nuclear antigen)
- jun (Jun proto-oncogene, AP-1 transcription factor subunit)
- col11a1b (collagen, type XI, alpha 1b)
- cacnb4b (calcium voltage-gated channel auxiliary subunit beta 4b)
- fgfr3 (fibroblast growth factor receptor 3)
- ddr2a (discoidin domain receptor tyrosine kinase 2a)
- rspo3 (R-spondin 3)
- dact1 (dishevelled binding antagonist of beta catenin 1)
- gdf5 (growth differentiation factor 5)
- col11a2 (collagen, type XI, alpha 2)
- pds5b (PDS5 cohesin associated factor B)
- runx2b (RUNX family transcription factor 2b)
- runx2a (RUNX family transcription factor 2a)
- kdm6a (lysine demethylase 6A)
- fam20b (FAM20B glycosaminoglycan xylosylkinase)
- cyp26b1 (cytochrome P450 family 26 subfamily B member 1)
- enpp2 (ectonucleotide pyrophosphatase/phosphodiesterase 2)
- ctsk (cathepsin K)
- tgds (TDP-glucose 4,6-dehydratase)
- st3gal4 (ST3 beta-galactoside alpha-2,3-sialyltransferase 4)
- satb2 (SATB homeobox 2)
- tgfb3 (transforming growth factor, beta 3)
- mir27a (microRNA 27a)
- sox9a (SRY-box transcription factor 9a)
- churc1 (churchill domain containing 1)
- acana (aggrecan a)
- zfhx3b (zinc finger homeobox 3b)
- six1b (SIX homeobox 1b)
- irf6 (interferon regulatory factor 6)
- sox9b (SRY-box transcription factor 9b)
- emilin1b (elastin microfibril interfacer 1b)
- hdac4 (histone deacetylase 4)

Structure: early palate
The cartilage which make up the anterior neurocranium that forms the roof of the oral cavity during pharyngeal and early larval stages.  This cluster is used to model the mammalian palate.
Identifier: ZFA:0005958
Parent terms: is a anatomical cluster; part of neurocranium
Child terms with annotated genes: ethmoid cartilage (50); trabecula cranii (16)
